cortical actin cytoskeleton
Schizosaccharomyces pombe, Gene Ontology annotations

The portion of the actin cytoskeleton, comprising filamentous actin and associated proteins, that lies just beneath the plasma membrane.

Identifier: GO:0030864
Parent terms: is a cortical cytoskeleton; part of actin cytoskeleton
Child terms with annotated genes: actomyosin contractile ring (53); actin cortical patch (51)
Aspect: cellular component
Evidence codes: IBA biological aspect of ancestor; IEA electronic annotation

Genes annotated directly: is active in, IBA (6):
- acp2 (F-actin-capping protein beta subunit acp2)
- aip1 (actin cortical patch component Aip1)
- gmf1 (actin regulatory protein gmf1)
- ain1 (alpha-actinin)
- abp1 (cofilin/tropomyosin family protein abp1)
- end4 (clathrin adaptor End4)

Genes annotated directly: located in, IEA (4):
myo52, bzz1, myo1, myo51

Further genes annotated to more specific terms (85):
- cdc42 (Rho family GTPase Cdc42)
- spn3 (mitotic septin Spn3)
- spn2 (septin spn2)
- ppk38 (Ark1/Prk1 family protein kinase Ppk38)
- pxl1 (paxillin-like protein Pxl1)
- clc1 (clathrin light chain Clc1)
- hob1 (BAR adaptor protein Hob1)
- pom1 (DYRK family cell polarity protein kinase Pom1)
- wsp1 (actin assembly factor)
- ppk30 (Ark1/Prk1 family protein kinase Ppk30)
- pck1 (protein kinase C (PKC)-like Pck1)
- lsb4 (actin cortical patch component Lsb4)
- cyk3 (cytokinesis protein Cyk3)
- twf1 (twinfilin)
- arp2 (ARP2/3 actin-organizing complex actin-related protein subunit Arp2)
- syp1 (cytoskeletal protein Syp1)
- ede1 (EPS15 repeat-containing family actin cortical patch component protein)
- bbc1 (SH3 domain-containing protein)
- nak1 (PAK-like kinase Nak1)
- pan1 (actin cortical patch component protein PanI)
- arc5 (ARP2/3 actin-organizing complex subunit Arc5)
- inp53 (inositol polyphosphate phosphatase)
- crn1 (coronin Crn1)
- act1 (actin)
- mid1 (anillin-related medial ring protein Mid1)
- cdc8 (tropomyosin)
- par1 (serine/threonine protein phosphatase PP2A regulatory subunit B-56 Par1)
- imp2 (F-BAR domain protein Imp2)
- spn1 (septin Spn1)
- for3 (formin For3)
- nod1 (protein Nod1)
- ucp3 (GTPase-activating protein Ucp3)
- rga2 (putative Rho-type GTPase-activating protein Rga2)
- arc4 (ARP2/3 actin-organizing complex subunit Arc4)
- fic1 (contractile ring-membrane anchor Fic1)
- cdc15 (F-BAR domain protein Cdc15)
- myo2 (myosin II heavy chain myo2)
- ppb1 (calcium-dependent serine/threonine protein phosphatase calcineurin catalytic subunit Ppb1)
- ppk29 (Ark1/Prk1 family protein kinase Ppk29)
- cdc12 (cytokinetic formin Cdc12)
- spa2 (GTPase-activating protein)
- chc1 (clathrin heavy chain Chc1)
- adf1 (cofilin)
- gef1 (RhoGEF for Cdc42 (Gef1))
- arc3 (ARP2/3 actin-organizing complex subunit Arc21)
- arc2 (ARP2/3 actin-organizing complex subunit Arc34)
- clp1 (Cdc14 family protein phosphatase Clp1)
- spn4 (septin Spn4)
- rng9 (protein Rng9)
- rng2 (IQ motif containing GTPase activating protein)
- yap18 (ENTH/VHS domain protein)
- paa1 (serine/threonine protein phosphatase PP2A scaffold subunit Paa1)
- arp3 (ARP2/3 actin-organizing complex actin-related protein subunit Arp3)
- shd1 (Sla1 family protein Shd1)
- hob3 (BAR adaptor protein Hob3)
- stg1 (SM22/transgelin-like actin-modulating protein Stg1)
- rlc1 (myosin II regulatory light chain Rlc1)
- myp2 (Myo3-like myosin II heavy chain myp2)
- end3 (actin cortical patch component End3)
- rga7 (Rho-type GTPase-activating protein Rga7)
- blt1 (ubiquitin domain-like protein Blt1)
- rgf3 (RhoGEF for Rho1, Rgf3)
- pom2 (DYRK family protein kinase Pom2)
- dma1 (mitotic spindle checkpoint ubiquitin ligase Dma1)
- shk1 (PAK-like kinase Shk1)
- acp1 (F-actin-capping protein alpha subunit)
- dip1 (endocytosis protein Dip1)
- sid2 (serine/threonine protein kinase (NDR family) Sid2)
- fim1 (fimbrin)
- ent1 (epsin)
- sec8 (exocyst complex subunit Exo4)
- mto1 (gamma tubulin complex linker Mto1)
- SPOM_SPBC19C2.10 (BAR adaptor protein)
- cdc4 (myosin II light chain cdc4)
- cdc3 (profilin)
- rng8 (protein Rng8)
- gef2 (RhoGEF Gef2)
- arc1 (ARP2/3 actin-organizing complex WD repeat subunit Sop2)
- kin1 (MARK/PAR-1 kinase Kin1)
- lsb5 (protein lsb5)
- app1 (actin cortical patch protein)
- rng3 (UCS-domain protein Rng3)
- vrp1 (verprolin)
- rad24 (14-3-3 protein Rad24)
- bgs4 (cell wall and secondary septum 1,6 branched 1,3-beta-glucan synthase catalytic subunit Bgs4)
